Organism: Homo sapiens
Source: miEAA, miRBase Seed family mature

microRNAs (1):
hsa-miR-4428

microRNA set: AAGGAGA
